Gene list: NUP57
Organism: Saccharomyces cerevisiae
Source: YeastEnrichr library PPI Hubs BioGRID 2018
Set type: interaction partners of the named gene

Genes (67):
- ALAS1
- ARX1 (putative hydrolase)
- ASF1 (nucleosome assembly factor ASF1)
- ATG17 (protein kinase regulatory subunit ATG17)
- BLI1 (Bli1p)
- CCR4 (CCR4-NOT core exoribonuclease subunit CCR4)
- COX20 (Cox20p)
- CRM1 (exportin CRM1)
- DHH1 (DExD/H-box ATP-dependent RNA helicase DHH1)
- EXO84 (exocyst subunit EXO84)
- GCN5 (histone acetyltransferase GCN5)
- GLE1 (nucleoporin GLE1)
- GOLGA2
- HSP104 (chaperone ATPase HSP104)
- HSP82 (Hsp90 family chaperone HSP82)
- KAP104 (Kap104p)
- KAP120 (karyopherin KAP120)
- KAP123 (karyopherin KAP123)
- KAP95 (karyopherin beta)
- KRT15
- MAGEA12
- MED4 (Med4p)
- MEX67 (Mex67p)
- MLP1 (Mlp1p)
- MLP2 (Mlp2p)
- MMS22 (Mms22p)
- MSN5 (karyopherin MSN5)
- MTR10 (mRNA transport regulator MTR10)
- MTUS2
- MUM2 (Mum2p)
- NECAB2
- NIC96 (linker nucleoporin NIC96)
- NNF1 (MIND complex subunit NNF1)
- NOT3 (CCR4-NOT core subunit NOT3)
- NSP1 (FG-nucleoporin NSP1)
- NUM1 (Num1p)
- NUP116 (FG-nucleoporin NUP116)
- NUP120 (Nup120p)
- NUP133 (Nup133p)
- NUP145 (nucleocytoplasmic transporter NUP145)
- NUP192 (Nup192p)
- NUP2 (nucleoporin NUP2)
- NUP42 (FG-nucleoporin NUP42)
- NUP49 (FG-nucleoporin NUP49)
- NUP57 (FG-nucleoporin NUP57)
- NUP62
- NUP84 (Nup84p)
- NUP85 (Nup85p)
- PAB1 (polyadenylate-binding protein)
- PEX19 (Pex19p)
- POM152 (Pom152p)
- PSE1 (importin PSE1)
- REV
- RMT2 (protein-arginine N5-methyltransferase)
- RPC82 (DNA-directed RNA polymerase III subunit C82)
- RRP17 (rRNA-processing protein RRP17)
- SAC3 (Sac3p)
- SBP1 (Sbp1p)
- SGF73 (deubiquitination module subunit SGF73)
- SRP1 (karyopherin alpha)
- SSA2 (Hsp70 family chaperone SSA2)
- SSO1 (syntaxin)
- SUS1 (Sus1p)
- SXM1 (Sxm1p)
- TAF9 (chromatin modification protein)
- USHBP1
- YAF9 (YEATS domain-containing protein YAF9)
